OR7A5 (Homo sapiens): relations recorded in curated interaction databases

OR7A5 interacts with APP (BioGRID) [PMID 21832049]; BRAF (BioGRID) [PMID 33961781]; GADL1 (BioGRID) [PMID 33961781]; KIAA1549 (BioGRID) [PMID 33961781]; SLC25A42 (BioGRID) [PMID 33961781]; UBE4B (BioGRID) [PMID 33961781]; UBL7 (BioGRID) [PMID 33961781].